Diabetic Cardiomyopathies
Mus musculus, Rat Genome Database disease ontology annotations

Diabetes complications in which VENTRICULAR REMODELING in the absence of CORONARY ATHEROSCLEROSIS and hypertension results in cardiac dysfunctions, typically LEFT VENTRICULAR DYSFUNCTION. The changes also result in myocardial hypertrophy, myocardial necrosis and fibrosis, and collagen deposition due to impaired glucose tolerance.

Identifier: DOID:9006945
Synonyms: Diabetic Cardiomyopathy
Parent terms: is a cardiomyopathy; is a Diabetes Complications
Evidence codes: EXP inferred from experiment; IEP expression pattern; IMP mutant phenotype; ISO sequence orthology

Genes annotated directly (64):
- Ace2 (angiotensin converting enzyme 2): treatment, ISO PMID:22595130
- Hsp90b1 (heat shock protein 90, beta (Grp94), member 1): ameliorates, IEP PMID:36044268
- Casq2 (calsequestrin 2): ISO PMID:21441944
- Nos3 (nitric oxide synthase 3, endothelial cell): treatment, ISO PMID:29274332
- Casp8 (caspase 8): treatment, ISO PMID:28992627
- Bcl2 (B cell leukemia/lymphoma 2): IEP PMID:21474815 | treatment, ISO PMID:21296063
- Notch1 (notch 1): treatment, ISO PMID:32828943
- Atp7a (ATPase, copper transporting, alpha polypeptide): treatment, ISO PMID:24927960
- Atf6 (activating transcription factor 6): ameliorates, IEP PMID:36044268
- Adipoq (adiponectin, C1Q and collagen domain containing): ISO PMID:24669271
- A2m (alpha-2-macroglobulin): treatment, ISO PMID:21742475
- Casr (calcium-sensing receptor): ISO PMID:22137362
- Igf1 (insulin-like growth factor 1): ISO from CTD PMID:11375343
- Ryr2 (ryanodine receptor 2, cardiac): ISO from CTD PMID:16685413
- Ddit3 (DNA-damage inducible transcript 3): ameliorates, IEP PMID:36044268
- Map3k7 (mitogen-activated protein kinase kinase kinase 7): ISO PMID:22146585
- Ctnnb1 (catenin beta 1): ISO PMID:25586361
- Nrg1 (neuregulin 1): ISO PMID:22285193 | treatment, ISO PMID:32828943
- Klk1 (kallikrein 1): ISO from CTD PMID:16129698
- Bax (BCL2-associated X protein): ameliorates, IEP PMID:36044268
- Lepr (leptin receptor): ISO from CTD PMID:35235096
- Ace (angiotensin I converting enzyme): treatment, ISO PMID:22595130
- Brd4 (bromodomain containing 4): ISO PMID:30483785
- Nfe2l2 (nuclear factor, erythroid derived 2, like 2): ameliorates, IEP PMID:36044268 | treatment, IEP PMID:23353773; ISO PMID:23453443
- Tert (telomerase reverse transcriptase): treatment, ISO PMID:21264070
- Apoa1 (apolipoprotein A-I): ISO from CTD PMID:18332268
- Agtr2 (angiotensin II receptor, type 2): ISO from CTD PMID:15587404
- Hspa5 (heat shock protein family A (Hsp70) member 5): ameliorates, IEP PMID:36044268
- Bad (BCL2-associated agonist of cell death): treatment, ISO PMID:21296063
- Hmox1 (heme oxygenase 1): treatment, ISO PMID:23453443; ISO PMID:23853776
- Erbb2 (erb-b2 receptor tyrosine kinase 2): ISO PMID:22285193
- Xdh (xanthine dehydrogenase): treatment, ISO PMID:23843977
- Ppara (peroxisome proliferator activated receptor alpha): ISO PMID:19317897
- Il10 (interleukin 10): treatment, ISO PMID:23843977
- Tnf (tumor necrosis factor): ISO from CTD PMID:17909696
- Atp2a2 (ATPase, Ca++ transporting, cardiac muscle, slow twitch 2): ISO from CTD PMID:16685413; ISO PMID:21441944
- Mapk1 (mitogen-activated protein kinase 1): treatment, ISO PMID:25907942
- Chit1 (chitinase 1): treatment, ISO PMID:39700960
- Ager (advanced glycosylation end product-specific receptor): ISO PMID:23251674 | treatment, ISO PMID:23251674
- Acot1 (acyl-CoA thioesterase 1): IMP PMID:23226270
- Slc25a4 (solute carrier family 25 (mitochondrial carrier, adenine nucleotide translocator), member 4): ISO from CTD PMID:18945756
- Akt1 (Akt serine/threonine kinase 1): ameliorates, IEP PMID:36044268
- Adipor1 (adiponectin receptor 1): ISO PMID:24669271
- Mir140 (microRNA 140): ameliorates, IEP PMID:31078585; IEP PMID:36044268
- Pik3ca (phosphatidylinositol-4,5-bisphosphate 3-kinase catalytic subunit alpha): ameliorates, IEP PMID:36044268
- Mapk3 (mitogen-activated protein kinase 3): treatment, ISO PMID:25907942
- H19 (H19, imprinted maternally expressed transcript): ameliorates, IMP PMID:36044268; ISO PMID:27796346; ISO PMID:27903964
- Pln (phospholamban): ISO PMID:22185592
- Nppa (natriuretic peptide type A): ISO PMID:30483785 | treatment, ISO PMID:23497378
- Agt (angiotensinogen): ISO from CTD PMID:29353218
- Mtor (mechanistic target of rapamycin kinase): ameliorates, IEP PMID:36044268
- Spp1 (secreted phosphoprotein 1): ISO from CTD PMID:16980342
- Cfl1 (cofilin 1, non-muscle): treatment, ISO PMID:27576917
- Casp3 (caspase 3): treatment, ISO PMID:28992627
- Ins2 (insulin II): ISO from CTD PMID:20828608
- Srsf3 (serine and arginine-rich splicing factor 3): ISO from CTD PMID:40631627
- Slc8a1 (solute carrier family 8 (sodium/calcium exchanger), member 1): treatment, ISO PMID:27058979
- Mylk2 (myosin, light polypeptide kinase 2, skeletal muscle): treatment, ISO PMID:9005973
- Ins1 (insulin I): EXP from CTD PMID:6225876
- Casp9 (caspase 9): treatment, ISO PMID:28992627
- Myc (Myc proto-oncogene, bHLH transcription factor): ISO PMID:30483785
- Igf2r (insulin-like growth factor 2 receptor): ISO from CTD PMID:36462176
- Erbb4 (erb-b2 receptor tyrosine kinase 4): ISO PMID:22285193
- Casp12 (caspase 12): treatment, ISO PMID:26869403
